Term: asphyxiating thoracic dystrophy
Species: Homo sapiens
Database: DISEASES (Jensen lab), knowledge channel; confidence from 1 to 5
Description: A bone development disease characterized by skeletal abnormalities and resulting in difficulty in breathing caused by mutations that result in ciliopathy.
Identifier: DOID:0050592
Synonyms: asphyxiating thoracic dystrophy (ATD); Jeune's syndrome; Jeune syndrome; Jeune thoracic dysplasia; Jeune thoracic dystrophy; short rib-polydactyly syndrome
Parent terms: is a polydactyly; is a syndrome; is a osteochondrodysplasia; is a Multiple Abnormalities
Child terms with annotated genes: short-rib thoracic dysplasia 9 with or without polydactyly (1)

Genes annotated directly: confidence 5, MedlinePlus (11):
IFT172, TTC21B, CSPP1, IFT80, CEP120, WDR19, DYNC2H1, WDR35, DYNC2I1, DYNC2I2, IFT140
